# mitochondrial envelope

Organism: Drosophila melanogaster
Source: Gene Ontology annotations
Aspect: cellular component
Further genes annotated only to more specific terms: 504
Evidence codes: IBA biological aspect of ancestor; IDA direct assay; IEA electronic annotation; ISS sequence or structural similarity

The double lipid bilayer enclosing the mitochondrion and separating its contents from the cell cytoplasm; includes the intermembrane space.

Genes annotated directly (8):
- CG1628 (uncharacterized protein): located in, ISS
- colt (congested-like trachea): is active in, IBA
- Debcl (Death executioner Bcl-2): located in, IDA PMID:10639136
- fzo (fuzzy onions): located in, IDA PMID:9230308
- Marf (Mitochondrial assembly regulatory factor): located in, ISS PMID:12128227
- MME1 (Mitochondrial Magnesium Exporter 1): is active in, IBA
- Ptp61F (Protein tyrosine phosphatase 61F): located in, IDA PMID:8463208
- zda (zonda): is active in, IBA

Genes annotated directly: located in, IEA (6):
BNIP3, COX5B, COX5BL, Mitofilin, SdhD, Tom20

Identifier: GO:0005740
Parent terms: is a organelle envelope; part of mitochondrion
Child terms with annotated genes: mitochondrial permeability transition pore complex (2); mitochondrial intermembrane space (52); mitochondrial membrane (484)
